megaloblastic anemia
Homo sapiens, DISEASES (Jensen lab), knowledge channel; confidence from 1 to 5

A macrocytic anemia that is characterized by inhibition of DNA synthesis during red blood cell production.

Identifier: DOID:13382
Synonyms: megaloblastic anaemia; megaloblastic anemias; recessive hereditary megaloblastic anaemia 1
Parent terms: is a macrocytic anemia
Child terms with annotated genes: thiamine-responsive megaloblastic anemia syndrome (1)

Genes annotated directly (2):
- CUBN (cubilin): confidence 5, MedlinePlus
- AMN (amnion associated transmembrane protein): confidence 5, MedlinePlus

Further genes annotated to more specific terms (1):
SLC19A2
